Organism: Homo sapiens
Source: miEAA, miRPathDB GO Biological process mature

microRNAs (5):
hsa-miR-92b-3p hsa-miR-21-5p hsa-miR-32-5p hsa-miR-1-3p hsa-miR-146a-5p

microRNA set: toll-like receptor 4 signaling pathway
